GOBP_POSITIVE_REGULATION_OF_HOMOTYPIC_CELL_CELL_ADHESION
Mus musculus, MSigDB 2026.2.Mm, GO biological process

positive regulation of homotypic cell-cell adhesion

Exact source: GO:0034112

Members (20):
- Ank3 (ankyrin 3, epithelial)
- Ccl5 (C-C motif chemokine ligand 5)
- Ctnnb1 (catenin beta 1)
- Ctsg (cathepsin G)
- Emilin1 (elastin microfibril interfacer 1)
- Emilin2 (elastin microfibril interfacer 2)
- F11r (F11 receptor)
- Htr2a (5-hydroxytryptamine (serotonin) receptor 2A)
- Il6 (interleukin 6)
- Il6ra (interleukin 6 receptor, alpha)
- Jak1 (Janus kinase 1)
- Jak2 (Janus kinase 2)
- Lgals1 (lectin, galactose binding, soluble 1)
- Mfsd2b (MFSD2 lysolipid transporter B, sphingolipid)
- Mmrn1 (multimerin 1)
- Pdpn (podoplanin)
- Plaur (plasminogen activator, urokinase receptor)
- Plpp3 (phospholipid phosphatase 3)
- Tnfsf11 (tumor necrosis factor (ligand) superfamily, member 11)
- Vwf (Von Willebrand factor)
